Disease: coccidioidomycosis
Species: Xenopus tropicalis
Database: Alliance of Genome Resources disease annotations
Description: A primary systemic mycosis that results in systemic fungal infection, has material basis in Coccidioides immitis, transmitted by airborne spores and has symptom conjunctivitis, has symptom arthritis, has symptom chest pain and results in formation of skin nodules.
Identifier: DOID:13450
Synonyms: Coccidioides immitis Infection; Coccidioides immitis infections; Coccidioidomycoses; primary extrapulmonary coccidioidomycosis; San Joaquin Valley Fever; Valley Fever
Parent terms: is a primary systemic mycosis
Evidence codes: IEA electronic annotation

Associated genes (1):
- mbl2 (mannose binding lectin 2): marker via orthology, IEA based on MBL2 (Hsa)
